# muscle cell of abdominal 4 ventral longitudinal muscle 4

Organism: Drosophila melanogaster
Source: FlyBase phenotype annotations (phenotypic class, or the anatomical structure affected)

Any muscle cell (FBbt:00005074) that is part of some abdominal 4 ventral longitudinal muscle 4 (FBbt:00058616).

Genes whose perturbation gives this phenotype (4):
- Fas3 (Fasciclin 3): Fas3<Mhc.PC> PMID:9374410; Fas3<E25> PMID:9374410
- rho (rhomboid): rho<5> PMID:8426233
- Tig (Tiggrin): Tig<x> PMID:9521906
- numb (numb): numb<1> PMID:8426233

Identifier: FBbt:00000805
Synonyms: A4 VL4 cell
Parent terms: is a muscle cell of A1-7 ventral longitudinal muscle 4; is a abdominal 4 ventral longitudinal muscle cell; part of abdominal 4 ventral longitudinal muscle 4
